Organism: Drosophila melanogaster
Source: Alliance of Genome Resources curated wild-type expression

Genes expressed here (1):
- dpp (decapentaplegic): (embryonic stage 14, in situ reporter) PMID:7821226

Further genes annotated to more specific terms (4):
- slou (slouch)
- ap (apterous)
- htl (heartless)
- Con (Connectin)

Structure: abdominal 1 transverse muscle cell
Any muscle cell (FBbt:00005074) that is part of some abdominal 1 transverse muscle (FBbt:00058492).
Identifier: FBbt:00000671
Parent terms: is a A1-7 transverse muscle cell; is a hypodermal muscle cell of larval abdominal 1; part of abdominal 1 transverse muscle
Child terms with annotated genes: muscle cell of abdominal 1 dorsal transverse muscle 1 (2); abdominal 1 lateral transverse muscle cell (3)
